# VU0486321

Organism: Homo sapiens
Source: Probes & Drugs

Targets (4):
- CYP1A2 (cytochrome P450 family 1 subfamily A member 2): biochemical pActivity 4.6
- CYP2C9 (cytochrome P450 family 2 subfamily C member 9): biochemical pActivity 5.19
- GRM1 (glutamate metabotropic receptor 1): cellular pActivity 7.5
- GRM4 (glutamate metabotropic receptor 4): cellular pActivity 5.96
